# vibrissa dermal component

Organism: Mus musculus
Source: Alliance of Genome Resources curated wild-type expression
Aspect: anatomical structure

Genes expressed here (64):
- Pbx1 (pre B cell leukemia homeobox 1): (TS21, immunohistochemistry) PMID:11118899
- Fbln1 (fibulin 1): (TS21, RNA in situ) PMID:8850569; (TS26, RNA in situ) PMID:8850569; 1 more
- Arf4 (ARF GTPase 4): (TS23, RNA in situ) PMID:21267068
- Alcam (activated leukocyte cell adhesion molecule): (TS24, RNA in situ) PMID:10906467
- Il11ra2 (interleukin 11 receptor subunit alpha 2): (TS23, RNA in situ) PMID:7813775; (TS26, RNA in situ) PMID:7813775
- Tbx18 (T-box18): (TS23, RNA in situ) PMID:21267068
- Fbln2 (fibulin 2): (TS21, RNA in situ) PMID:8850569; (TS21, immunohistochemistry) PMID:8850569
- Cd248 (CD248 antigen, endosialin): (TS23, immunohistochemistry) PMID:16965941
- Prkd2 (protein kinase D2): (TS26, RNA in situ) PMID:16377259
- Bok (BCL2-related ovarian killer): (TS23, RNA in situ) PMID:9535847
- Reln (reelin): (TS22, RNA in situ) PMID:9337136
- Chrdl1 (chordin-like 1): (TS21, RNA in situ) PMID:11118896
- Col1a1 (collagen, type I, alpha 1): (TS22, RNA in situ) PMID:8785585
- Acp5 (acid phosphatase 5, tartrate resistant): (TS26, immunohistochemistry) PMID:10853965
- Hoxd1 (homeobox D1): (TS21, RNA in situ) PMID:35770682
- Atp6v1b1 (ATPase, H+ transporting, lysosomal V1 subunit B1): (TS23, RNA in situ) PMID:21267068
- Hlx (H2.0-like homeobox): (TS22, RNA in situ) PMID:8901056
- Mki67 (antigen identified by monoclonal antibody Ki 67): (TS24, immunohistochemistry) PMID:11731231
- Runx3 (runt related transcription factor 3): (TS23, immunohistochemistry) PMID:11731260
- Col8a1 (collagen, type VIII, alpha 1): (TS23, RNA in situ) PMID:21267068
- Gpx7 (glutathione peroxidase 7): (TS23, RNA in situ) PMID:21267068
- Sdc1 (syndecan 1): (TS21, immunohistochemistry) PMID:19427408
- Tcf7l1 (transcription factor 7 like 1 (T cell specific, HMG box)): (TS24, immunohistochemistry) PMID:11731231
- Foxo1 (forkhead box O1): (TS24, knock-in reporter) PMID:21397048
- Tgfbi (transforming growth factor, beta induced): (TS26, RNA in situ) PMID:12963107
- Tgfb2 (transforming growth factor, beta 2): (TS25, RNA in situ) PMID:2226202
- Ncam1 (neural cell adhesion molecule 1): (TS23, RNA in situ) PMID:21267068
- Crabp2 (cellular retinoic acid binding protein II): (TS21, RNA in situ) PMID:1333403
- Id2 (inhibitor of DNA binding 2): (TS24, RNA in situ) PMID:8922523
- Dll1 (delta like canonical Notch ligand 1): (TS23, knock-in reporter) PMID:10473134; (TS21, knock-in reporter) PMID:10473134
- Tgfb1 (transforming growth factor, beta 1): (TS21, RNA in situ) PMID:2226202; (TS25, RNA in situ) PMID:2226202; 1 more
- Trp53 (transformation related protein 53): (TS24, RNA in situ) PMID:1821855
- Brme1 (break repair meiotic recombinase recruitment factor 1): (TS23, RNA in situ) PMID:21267068
- Ptch1 (patched 1): (TS22, RNA in situ) PMID:10742113
- Id1 (inhibitor of DNA binding 1, HLH protein): (TS24, RNA in situ) PMID:8922523; (TS22, RNA in situ) PMID:8922523
- Tgfb3 (transforming growth factor, beta 3): (TS25, RNA in situ) PMID:2226202
- Snai1 (snail family zinc finger 1): (TS24, RNA in situ) PMID:1295727
- Slitrk6 (SLIT and NTRK-like family, member 6): (TS23, RNA in situ) PMID:14643680; (TS21, RNA in situ) PMID:14643680
- Prdm1 (PR domain containing 1, with ZNF domain): (TS25, immunohistochemistry) PMID:12204275; (TS21, immunohistochemistry) PMID:12204275
- Shc4 (SHC (Src homology 2 domain containing) family, member 4): (TS25, immunohistochemistry) PMID:21117147
- Crabp1 (cellular retinoic acid binding protein I): (TS21, RNA in situ) PMID:1333403
- Mmp17 (matrix metallopeptidase 17): (TS22, knock-in reporter) PMID:28926609
- Fhod3 (formin homology 2 domain containing 3): (TS23, RNA in situ) PMID:21267068
- Id3 (inhibitor of DNA binding 3): (TS24, RNA in situ) PMID:8922523
- Sox18 (SRY (sex determining region Y)-box 18): (TS22, RNA in situ) PMID:10742113
- Bmp4 (bone morphogenetic protein 4): (TS24, RNA in situ) PMID:7589793; (TS21, RNA in situ) PMID:1893873
- Scube3 (signal peptide, CUB domain, EGF-like 3): (TS22, knock-in reporter) PMID:20957652
- Vegfa (vascular endothelial growth factor A): (TS22, knock-in reporter) PMID:10433823
- Cdon (cell adhesion associated, oncogene regulated): (TS23, RNA in situ) PMID:10974670; (TS25, RNA in situ) PMID:10974670
- Tmem132c (transmembrane protein 132C): (TS23, RNA in situ) PMID:21267068
- Shh (sonic hedgehog signaling molecule): (TS22, RNA in situ) PMID:10742113
- Pth1r (parathyroid hormone 1 receptor): (TS23, RNA in situ) PMID:7524627
- Twist1 (twist basic helix-loop-helix transcription factor 1): (TS26, RNA in situ) PMID:8573722
- Enpp2 (ectonucleotide pyrophosphatase/phosphodiesterase 2): (TS21, RNA in situ) PMID:17366625
- Lypd1 (Ly6/Plaur domain containing 1): (TS23, RNA in situ) PMID:21267068
- Neurl1a (neuralized E3 ubiquitin protein ligase 1A): (TS21, RNA in situ) PMID:11997106
- Zfp750 (zinc finger protein 750): (TS23, RNA in situ) PMID:21267068
- Tcf7l2 (transcription factor 7 like 2, T cell specific, HMG box): (TS24, immunohistochemistry) PMID:11731231
- Nutf2 (nuclear transport factor 2): (TS23, RNA in situ) PMID:21267068
- Hmcn1 (hemicentin 1): (TS22, RNA in situ) PMID:34504132
- Akr1c6 (aldo-keto reductase family 1, member C6): (TS23, RNA in situ) PMID:21267068
- Ctnna2 (catenin alpha 2): (TS23, RNA in situ) PMID:21267068
- Lhx2 (LIM homeobox protein 2): (TS22, immunohistochemistry) PMID:22115758
- Hhip (Hedgehog-interacting protein): (TS22, RNA in situ) PMID:10050855

Identifier: EMAPA:17762
Parent terms: part of vibrissa
